Cell type: perichondrial fibroblast, trachea
Species: Homo sapiens
Database: Human Reference Atlas ASCT+B tables
Located in: trachea connective tissue
Organ: trachea

Gene markers (9):
- COL1A2 (collagen type I alpha 2 chain)
- COL6A3 (collagen type VI alpha 3 chain)
- DCN (decorin)
- FBLN1 (fibulin 1)
- FGFR2 (fibroblast growth factor receptor 2)
- FLNB (filamin B)
- LGR4 (leucine rich repeat containing G protein-coupled receptor 4)
- LGR6 (leucine rich repeat containing G protein-coupled receptor 6)
- MFAP4 (microfibril associated protein 4)

Protein markers (5):
- FBLN1 (fibulin 1)
- FGFR2 (fibroblast growth factor receptor 2)
- FLNB (filamin B)
- LGR4 (leucine rich repeat containing G protein-coupled receptor 4)
- LGR6 (leucine rich repeat containing G protein-coupled receptor 6)
